microRNA set: Slc16a5
Species: Mus musculus
Database: miEAA, NPInter mature

microRNAs (7):
- mmu-miR-1198-5p
- mmu-miR-125a-3p
- mmu-miR-148a-3p
- mmu-miR-470-3p
- mmu-miR-574-3p
- mmu-miR-582-3p
- mmu-miR-759
